Disease: autoimmune lymphoproliferative syndrome type 3
Species: Homo sapiens
Database: Rat Genome Database disease ontology annotations
Description: An autoimmune lymphoproliferative syndrome that has material basis in homozygous mutation in the PRKCD gene on chromosome 3p21.
Identifier: DOID:0110119
Synonyms: ALPS3; autoimmune lymphoproliferative syndrome type III; AUTOIMMUNE LYMPHOPROLIFERATIVE SYNDROME, TYPE III CAUSED BY MUTATION IN PRKCD; PRKCD-RELATED CONDITION
Parent terms: is a autosomal recessive disease; is a common variable immunodeficiency; is a autoimmune lymphoproliferative syndrome
Evidence codes: IAGP association of genotype and phenotype

Genes annotated directly (1):
- PRKCD (protein kinase C delta): IAGP from ClinVar; IAGP from OMIM; IAGP from ClinVar PMID:11976687; 4 more
